# 3-methylglutaconic aciduria type 1

Organism: Rattus norvegicus
Source: Rat Genome Database disease ontology annotations
Evidence codes: ISO sequence orthology

A 3-methylglutaconic aciduria that has material basis in homozygous or compound heterozygous mutation in the AUH gene on chromosome 9q22.31.

Genes annotated directly (1):
- Auh (AU RNA binding methylglutaconyl-CoA hydratase): ISO from CTD; ISO from OMIM; ISO from ClinVar PMID:10070612

Identifier: DOID:0110002
Synonyms: 3-methylglutaconic aciduria type I; 3-methylglutaconyl-CoA hydratase deficiency; 3MG-CoA hydratase deficiency; AUH-RELATED DISORDER; MGA1; MGA type I
Parent terms: is a autosomal recessive disease; is a 3-methylglutaconic aciduria
